# compound eye morphogenesis (GO:0001745)

Organism: Drosophila melanogaster
Source: FlyEnrichr library GO Biological Process 2018
Set type: genes annotated to a Gene Ontology biological process

Genes (130):
- bun (bunched)
- Asap (ArfGAP with SH3 domain, ankyrin repeat and PH domain)
- foxo (forkhead box, sub-group O)
- emc (extra macrochaetae)
- tsr (twinstar)
- Dref (DNA replication-related element factor)
- ec (echinus)
- Rab6 (Rab6)
- ara (araucan)
- Egm (Enigma)
- Arpc1 (Actin-related protein 2/3 complex, subunit 1)
- fz (frizzled)
- CSN8 (COP9 signalosome subunit 8)
- aPKC (atypical protein kinase C)
- Usp47 (Ubiquitin specific protease 47)
- Mitf (mitf)
- shg (shotgun)
- frc (fringe connection)
- dsh (dishevelled)
- sd (scalloped)
- Cyfip (Cytoplasmic FMR1 interacting protein)
- wls (wntless)
- vg (vestigial)
- ato (atonal)
- shn (schnurri)
- Mer (Merlin)
- kibra (kibra)
- kay (kayak)
- crb (crumbs)
- ave (aveugle)
- cindr (CIN85 and CD2AP related)
- sdk (sidekick)
- Ser (Serrate)
- dome (domeless)
- spi (spitz)
- ihog (interference hedgehog)
- oc (ocelliless)
- p120ctn (p120 catenin)
- Cul3 (Cullin 3)
- alph (alphabet)
- Rab11 (Rab11)
- gl (glass)
- hop (hopscotch)
- Egfr (Epidermal growth factor receptor)
- Hrb98DE (Heterogeneous nuclear ribonucleoprotein at 98DE)
- mbl (muscleblind)
- ex (expanded)
- ru (roughoid)
- sns (sticks and stones)
- tkv (thickveins)
- Spf45 (Spf45)
- fng (fringe)
- mask (multiple ankyrin repeats single KH domain)
- Lam (Lamin)
- put (punt)
- fzr (fizzy-related)
- msk (moleskin)
- pyd (polychaetoid)
- Hs3st-B (Heparan sulfate 3-O sulfotransferase-B)
- aop (anterior open)
- arm (armadillo)
- Prim2 (DNA primase subunit 2)
- wg (wingless)
- S (Star)
- ttk (tramtrack)
- pelo (pelota)
- rst (roughest)
- aux (auxilin)
- nej (nejire)
- Arf1 (ADP ribosylation factor 1)
- Ns2 (Nucleostemin 2)
- Rho1 (Rho1)
- upd1 (unpaired 1)
- mbt (mushroom bodies tiny)
- boi (brother of ihog)
- mirr (mirror)
- siz (schizo)
- Nhe2 (Na[+]/H[+] hydrogen exchanger 2)
- alphaSnap (alpha Soluble NSF attachment protein)
- phyl (phyllopod)
- CSN4 (COP9 signalosome subunit 4)
- klar (klarsicht)
- caup (caupolican)
- Ire1 (Inositol-requiring enzyme-1)
- Arf6 (ADP ribosylation factor 6)
- rg (rugose)
- lz (lozenge)
- dpp (decapentaplegic)
- Opa1 (Optic atrophy 1)
- ast (asteroid)
- Vav (Vav guanine nucleotide exchange factor)
- fred (friend of echinoid)
- Nepl15 (Neprilysin-like 15)
- arr (arrow)
- Efa6 (Exchange factor for Arf 6)
- bi (bifid)
- cnk (connector enhancer of ksr)
- hyx (hyrax)
- hid (head involution defective)
- hbs (hibris)
- so (sine oculis)
- eya (eyes absent)
- Chc (Clathrin heavy chain)
- kirre (kin of irre)
- M6 (M6)
- Optix (optix)
- Delta (delta)
- ey (eyeless)
- sty (sprouty)
- eyg (eyegone)
- B-H2 (BarH2)
- salm (spalt major)
- RacGAP84C (Rac GTPase activating protein at 84C)
- Hrb87F (Heterogeneous nuclear ribonucleoprotein at 87F)
- N (Notch)
- DCTN1-p150 (Dynactin 1, p150 subunit)
- pn (prune)
- Mad (Mothers against dpp)
- SCAR (SCAR)
- Usp5 (Ubiquitin specific protease 5)
- faf (fat facets)
- sax (saxophone)
- shi (shibire)
- B-H1 (BarH1)
- CSN5 (COP9 signalosome subunit 5)
- Ten-m (Tenascin major)
- hh (hedgehog)
- ArfGAP3 (ADP-ribosylation factor GTPase activating protein 3)
- eff (effete)
- cno (canoe)
